Organism: Bos taurus
Source: Gene Ontology annotations
Aspect: biological process
Evidence codes: IBA biological aspect of ancestor; IEA electronic annotation

Genes annotated directly (1):
- MOCS3 (molybdenum cofactor synthesis 3): involved in, IEA; IBA

Genes annotated directly: involved in, IBA (4):
- CTU1 (cytosolic thiouridylase subunit 1)
- CTU1B (cytosolic thiouridylase subunit 1B)
- CTU2 (cytosolic thiouridylase subunit 2)
- MPST (mercaptopyruvate sulfurtransferase)

Further genes annotated to more specific terms (1):
TRMU

GO term: tRNA wobble position uridine thiolation
The process in which a uridine residue at position 34 in the anticodon of a tRNA is post-transcriptionally thiolated at the C2 position. This process involves transfer of a sulfur from L-cysteine to position C2 by several steps.
Identifier: GO:0002143
Synonyms: tRNA wobble uridine thiolation; wobble position s2U biosynthesis
Parent terms: is a tRNA wobble uridine modification; is a tRNA thio-modification
Child terms with annotated genes: mitochondrial tRNA wobble position uridine thiolation (1)
